Organism: Aspergillus nidulans FGSC A4
Source: Gene Ontology annotations
Aspect: molecular function
Evidence codes: IBA biological aspect of ancestor

Genes annotated directly (1):
- ANIA_07296 (protein bimD): enables, IBA

GO term: cohesin unloader activity
Facilitating a conformational change to unload a cohesin complex from sister chromatids.
Identifier: GO:0140670
Synonyms: cohesin unloading activity
Parent terms: is a catalytic activity, acting on DNA
